RN7SL151P
Homo sapiens, miEAA, NPInter mature

microRNAs (5):
hsa-miR-149-3p, hsa-miR-186-3p, hsa-miR-488-3p, hsa-miR-490-3p, hsa-miR-6835-3p
